# FOXP1-IT1

Organism: Homo sapiens
Source: miEAA, NPInter mature

microRNAs (1):
- hsa-miR-106a-3p
